Organism: Danio rerio
Source: Alliance of Genome Resources disease annotations
Evidence codes: IEA electronic annotation

Associated genes (20):
- pparg (peroxisome proliferator-activated receptor gamma): marker via orthology, IEA based on PPARG (Hsa)
- ifng1 (interferon gamma 1): marker via orthology, IEA based on IFNG (Hsa)
- cat (catalase): marker via orthology, IEA based on CAT (Hsa)
- kif1ab (kinesin family member 1Ab): marker via orthology, IEA based on KIF1A (Hsa)
- igf1 (insulin like growth factor 1): marker via orthology, IEA based on IGF1 (Hsa)
- il23r (interleukin 23 receptor): implicated via orthology, IEA based on IL23R (Hsa)
- icam3 (intercellular adhesion molecule 3): implicated via orthology, IEA based on ICAM1 (Hsa)
- ccl38.6 (chemokine (C-C motif) ligand 38, duplicate 6): marker via orthology, IEA based on CCL2 (Hsa)
- ifng1r (interferon gamma related): marker via orthology, IEA based on IFNG (Hsa)
- tnfa (tumor necrosis factor a (TNF superfamily, member 2)): implicated via orthology, IEA based on TNF (Hsa)
- il1fma (interleukin-1 family member A): implicated via orthology, IEA based on IL1RN (Hsa) | marker via orthology, IEA based on IL1RN (Hsa)
- kif1aa (kinesin family member 1Aa): marker via orthology, IEA based on KIF1A (Hsa)
- serpine1 (serpin peptidase inhibitor, clade E (nexin, plasminogen activator inhibitor type 1), member 1): marker via orthology, IEA based on SERPINE1 (Hsa)
- tnfb (tumor necrosis factor b (TNF superfamily, member 2)): implicated via orthology, IEA based on TNF (Hsa)
- ptpn22 (protein tyrosine phosphatase non-receptor type 22): implicated via orthology, IEA based on PTPN22 (Hsa)
- il10 (interleukin 10): marker via orthology, IEA based on IL10 (Hsa)
- ccl38.1 (chemokine (C-C motif) ligand 38, duplicate 1): marker via orthology, IEA based on CCL2 (Hsa)
- tshr (thyroid stimulating hormone receptor): implicated via orthology, IEA based on TSHR (Hsa)
- cahz (carbonic anhydrase): implicated via orthology, IEA based on CA1 (Hsa)
- cd28 (CD28 molecule): marker via orthology, IEA based on CTLA4 (Hsa) | implicated via orthology, IEA based on CTLA4 (Hsa)

Disease: Graves ophthalmopathy
An autoimmune disease of eyes, ear, nose and throat that is characterized by upper eyelid retraction, lid lag, swelling, redness, conjunctivitis, and bulging eyes.
Identifier: DOID:0081120
Synonyms: Congestive Ophthalmopathy; Dysthyroid Ophthalmopathy; Edematous Ophthalmopathy; Infiltrative Ophthalmopathy; Myopathic Ophthalmopathy; Thyroid Associated Ophthalmopathy
Parent terms: is a autoimmune disease of eyes, ear, nose and throat; is a Graves' disease; is a Hereditary Eye Diseases
